Organism: Homo sapiens
Source: miEAA, NPInter precursor

microRNAs (2):
hsa-mir-411, hsa-mir-448

microRNA set: NONHSAG038617
